Organism: Homo sapiens
Source: Human Phenotype Ontology gene annotations

Genes with this phenotype in their diseases (1):
- FMR1 (fragile X messenger ribonucleoprotein 1): fragile X syndrome (OMIM:300624)

Phenotype: Congenital macroorchidism
Identifier: HP:0008640
Parent terms: is a Macroorchidism
